Transcription factor: TIGD3 (tigger transposable element derived 3)
Species: Homo sapiens
Database: ChEA3 tissue library, fibroblast
Content: genes co-expressed with the factor in samples of this tissue

Co-expressed genes (300):
TEKT5, MAL, RP11-488L18.3, KRT4, TMEM52, ZNF734P, GS1-410F4.5, BOD1P1, RP11-788M5.3, TAB3P1, POTEB, IPPKP1, ELOCP3, ABHD16B, NIP7P3, RP11-97C18.1, ZFYVE9P1, RP5-966M1.5, CH17-223I5.7, SPANXD, KRT87P, MTND4P11, PIGUP1, RP1-138B7.4, RPL7AP65,
RP3-522D1.2, RP11-934B9.3, FCF1P10, SMARCE1P3, AC010894.4, RP11-420K14.1, SNRPGP18, CTD-2647E9.1, RP11-1094M14.8, PRPH, C22orf15, TSGA10, KRT18P66, CTD-2353N24.1, RP11-638I8.1, PMS2P11, MANEAL, TLR9, TOMM20P1, CH507-9B2.1, IL17F, CTC-493P15.2, RP13-210D15.4, RP11-832N8.1, DDN,
KCNH2, OR5S1P, POMT1, PKMP3, ERP29P1, MTHFD2P5, NCR3, TLX3, PA2G4P1, CT47A12, NOS2, KRT8P23, IL9RP3, C20orf204, AK6P2, RP11-162G10.1, RP11-626A5.2, KRT18P32, RP11-956A19.1, PTTG1P1, RP11-472B18.1, C20orf202, CX3CR1, CHCHD3P3, NPM1P45,
PAICSP2, CLIC4P2, HMGA1P8, HNRNPA1P18, IGLV9-49, RP11-365D23.4, ZNF10, PRDM11, KRT18P25, RPL7P48, CTF2P, KRT8P44, RP11-113K21.3, RDH8, HNRNPA1P57, EFCAB8, CCDC116, RAB9BP1, AC008173.1, DRC11L, SALL4P6, CDNF, ALLC, OPRL1, ITGAM,
RP11-613H2.1, RP11-697N18.2, NKX2-8, RP3-406A7.5, GMDS, ESRRA, RP11-671E7.1, THAP12P8, BTLA, ERC2, CTD-3233P19.7, RBBP4P2, RAB44, RP13-33H18.1, NUTM2B, GYPA, XRCC6P4, NUDT7, SPTLC1P1, ANKRD1, AMH, SH3GL1P3, RP11-430L17.1, BTF3L4P4, NLRP9,
ZKSCAN8P2, RP5-1052I5.2, PGAM1P10, SPANXN1, MIX23P1, ZNF711, SGK2, SNRPGP2, HNRNPA1P39, KRT18P44, WDR35, RP11-265D19.6, TBL1Y, STOX1, KIF12, AC002069.5, HNRNPA1P28, RPL31P57, CCL25, CIR1P1, METAP1D, SEMA4G, ZNF367, RAG1, RP11-330H6.5,
CYMP, OGFR, SETSIP, RP11-175P19.2, OR5B1P, AC024937.4, ZNF12, TTL, PPP4R3A, ZNF780A, MYL6P5, CXXC1, LTA, GRM2, CFAP251, C1QL4, VN1R110P, OR7E22P, ODF4, MCM2, UBE2NP1, GPRC5D, SLC4A1, RP11-119H12.1, UNC93B5,
PLGLB1, PCIF1, NAIP, OSM, ZNF669, POLD1, LRRC20, AC073310.4, RP11-366M4.14, MSH4, EDC4, RPS26P8, TSSK5P, DGCR2, RBM10, SLC25A10, LLNLR-271C9.1, TCAP, VDAC1P6, FTH1P21, AL031664.1, PFDN6, MLLT10P1, RP11-110J1.2, AIP,
RP11-170L3.5, HSPA9P1, SUMO2P17, MCIDAS, CADM4, AC006539.2, XRCC6P2, PHB1P7, PRMT9, RP1-53C18.3, AC007394.3, LINC00328-2P, LRRC56, LMNB2, MRPS2, OXLD1, HEATR5B, PKP3, ICOSLG, ALPG, FEM1A, BANF1P3, SESN2, KLHDC10, ZNF845,
RP11-815J4.7, UBTFL6, TPO, LY6G6F, CFAP53, CTBP2P5, FLT3, RPS27P29, ANKRD26P4, METTL15P1, MYBL2, MYOM2, TRDV3, LMNB1, E2F1, RECQL4, RP11-277B15.1, NELFB, GNAT2, RP11-584P21.4, RP11-694I15.7, TSGA10IP, RP1-308E4.1, AC138645.2, MKRN4P,
CCDC28B, NLE1, NAA80, KRT18P36, STIP1, CPNE1, SIGLEC5, RPS10-NUDT3, IDUA, TAPBPL, H2BP2, AARS2, ZNF770, TMX2-CTNND1, SUMO3, MAP3K1, H2AC18, KPTN, CHIAP1, TOP3A, ADIPOR2, HIGD1AP1, RP11-812E19.14, AC002075.4, MEN1,
PES1, OR14I1, MCM3, KHDRBS1, SF3A1, SPANXN5, RP11-305F5.2, KB-1125A3.13, THRAP3P1, SPATA31F1, SIRPB3P, RRP1, MESTP3, CHERP, CDC16, ASB10, DNAH12, DRC1, ZNF213, GUCY2C, KRT18P67, DQX1, BAG6, INPP4A, RPL23P11
